# PD092568

Organism: Homo sapiens
Source: Probes & Drugs

Targets (4):
- ADRA1A (adrenoceptor alpha 1A): biochemical pActivity 7.98
- ADRA1D (adrenoceptor alpha 1D): biochemical pActivity 8.18
- DRD2 (dopamine receptor D2): biochemical pActivity 7.02
- ADRA1B (adrenoceptor alpha 1B): biochemical pActivity 6.86
